GOBP_CHROMOSOMAL_5_METHYLCYTOSINE_DNA_DEMETHYLATION_PATHWAY
Homo sapiens, MSigDB 2026.2.Hs, GO biological process

chromosomal 5-methylcytosine DNA demethylation pathway

Exact source: GO:0141166

Members (5):
HNRNPAB, SYNCRIP, APOBEC1, TDG, A1CF
